# Noonan syndrome-like disorder with loose anagen hair 2

Organism: Rattus norvegicus
Source: Alliance of Genome Resources disease annotations
Evidence codes: IEA electronic annotation

A Noonan syndrome-like disorder with loose anagen hair that has material basis in heterozygous mutation in the PPP1CB gene on chromosome 2p23.

Associated genes (1):
- Ppp1cb (protein phosphatase 1 catalytic subunit beta): implicated via orthology, IEA based on PPP1CB (Hsa)

Identifier: DOID:0080693
Synonyms: NSLH2; PPP1CB-RELATED CONDITION
Parent terms: is a Noonan syndrome-like disorder with loose anagen hair
